Schwann cell, Nerve
Mus musculus, CellMarker 2.0

Cell Ontology: CL:0002573
Papers: Profiling sensory neuron microenvironment after peripheral and central axon injury reveals key pathways for neural repair. eLife 2021 (PMID 34586065)
Tissue: Nerve
Condition: normal

Marker genes (1):
- Ncmap (noncompact myelin associated protein): experiment (PMID 34586065)
